Organism: Homo sapiens
Source: Human Phenotype Ontology gene annotations

Genes with this phenotype in their diseases (19):
- TP63 (tumor protein p63): EEC syndrome (ORPHA:1896, occasional)
- BMPR1B (bone morphogenetic protein receptor type 1B): Acromesomelic dysplasia, Grebe type (ORPHA:2098, frequent)
- ESCO2 (establishment of sister chromatid cohesion N-acetyltransferase 2): Roberts syndrome (ORPHA:3103, very frequent); Juberg-Hayward Syndrome (OMIM:216100)
- SHH (sonic hedgehog signaling molecule): Tibial hemimelia-polysyndactyly-triphalangeal thumb syndrome (ORPHA:988, frequent)
- CHN1 (chimerin 1): Duane retraction syndrome (ORPHA:233, occasional)
- MAFB (MAF bZIP transcription factor B): Duane retraction syndrome (ORPHA:233, occasional)
- FGFR1 (fibroblast growth factor receptor 1): Pfeiffer syndrome type 1 (ORPHA:93258, very frequent)
- FGFR2 (fibroblast growth factor receptor 2): Apert syndrome (ORPHA:87, frequent); Pfeiffer syndrome type 1 (ORPHA:93258, very frequent)
- EIF4A3 (eukaryotic translation initiation factor 4A3): Richieri Costa-Pereira syndrome (ORPHA:3102, very frequent)
- GDF5 (growth differentiation factor 5): Acromesomelic dysplasia, Grebe type (ORPHA:2098, frequent)
- SALL4 (spalt like transcription factor 4): Duane retraction syndrome (ORPHA:233, occasional)
- RB1 (RB transcriptional corepressor 1): Monosomy 13q14 syndrome (ORPHA:1587, occasional)
- FRAS1 (Fraser extracellular matrix complex subunit 1): Fraser syndrome 1 (OMIM:219000)
- PLXND1 (plexin D1): Moebius syndrome (ORPHA:570, occasional)
- RECQL4 (RecQ like helicase 4): RAPADILINO syndrome (ORPHA:3021, frequent); Baller-Gerold syndrome (ORPHA:1225, very frequent)
- REV3L (REV3 like, DNA directed polymerase zeta catalytic subunit): Moebius syndrome (ORPHA:570, occasional)
- SF3B4 (splicing factor 3b subunit 4): Nager acrofacial dysostosis (OMIM:154400); Nager syndrome (ORPHA:245, very frequent)
- LMBR1 (limb development membrane protein 1): Laurin-Sandrow syndrome (ORPHA:2378, very frequent); Tibial hemimelia-polysyndactyly-triphalangeal thumb syndrome (ORPHA:988, frequent)
- BHLHA9 (basic helix-loop-helix family member a9): mesoaxial synostotic syndactyly with phalangeal reduction (OMIM:609432)

Further genes annotated to more specific terms (137):
ACAN ACVR1 ADA2 ADAMTS10 ADAMTS17 ALPK3 APC ATP6V1B2 BCOR BICRA BNIP1 BRCA2 BRD4 BRIP1 CANT1 CHD7 CHST11 COL2A1 CPLX1 CREBBP CTBP1 CUL3 DHCR7 DHODH DLK1
DONSON EP300 ERCC4 ERI1 FAAP100 FANCA FANCB FANCC FANCD2 FANCE FANCF FANCI FANCL FBN1 FGF10 FGFR3 FGFRL1 FIG4 FLNA FZD2 GATA1 GNAS HDAC8 HEATR3 HOXA13
IHH KCNH1 KDM1A KDM6B KNSTRN LAMA5 LEF1 LETM1 LMNB2 LRP4 LTBP2 MAP3K7 MAU2 MED12 MED16 MEG3 MGP MIR17HG MYCN NELFA NIPBL NOG NSD2 PALB2 PCNT
PIGG PIK3CD PKDCC PSMD12 PTCH1 RAD21 RAD51 RAD51C RBM8A RFWD3 RIPK4 RNU4ATAC ROBO1 RPL11 RPL15 RPL17 RPL18 RPL26 RPL27 RPL31 RPL35 RPL35A RPL5 RPL8 RPL9
RPS10 RPS15A RPS17 RPS19 RPS20 RPS24 RPS26 RPS27 RPS28 RPS29 RPS7 RSPO2 RTL1 SETBP1 SIN3A SLC26A2 SLX4 SMC1A SMC3 SON SOX9 SRCAP SVBP TBX5 TFAP2A
TOP2B TRIO TRPM3 TSR2 UBE2T VAC14 VPS35L WHCR WIPI2 XRCC2 ZMYM2 ZNF699

Phenotype: Aplasia/Hypoplasia of the thumb
Hypoplastic/small or absent thumb.
Identifier: HP:0009601
Synonyms: Absent or hypoplastic thumbs; Absent/hypoplastic thumb; Absent/hypoplastic thumbs; Absent/small thumb; Absent/underdeveloped thumb; Aplasia/hypoplasia of thumbs
Parent terms: is a Abnormal thumb morphology; is a Aplasia/Hypoplasia of fingers
Child terms with annotated genes: Partial absence of thumb (9); Absent thumb (60); Short thumb (133)
